melatonin biosynthetic process
Danio rerio, FishEnrichr library Phenotype GeneRIF Predicted zscore

Set type: genes predicted for the term from their co-expression with genes already linked to it

Genes (50):
- abrab (actin binding Rho activating protein b)
- adarb1a (adenosine deaminase RNA specific B1a)
- adora2aa (adenosine A2a receptor a)
- aicda (activation induced cytidine deaminase)
- avpr1ab (arginine vasopressin receptor 1Ab)
- cc2d2a (coiled-coil and C2 domain containing 2A)
- cdx1b (caudal type homeobox 1 b)
- chrna6 (cholinergic receptor, nicotinic, alpha 6)
- clcn2b (chloride voltage-gated channel 2b)
- cnr1 (cannabinoid receptor 1)
- csrp1a (cysteine and glycine rich protein 1a)
- cyp19a1a (cytochrome P450 family 19 subfamily A member 1a)
- cyp21a2 (cytochrome P450 family 21 subfamily A member 2)
- draxina (dorsal inhibitory axon guidance protein a)
- egfra (epidermal growth factor receptor a (erythroblastic leukemia viral (v-erb-b) oncogene homolog, avian))
- fgf1a (fibroblast growth factor 1a)
- fgf5 (fibroblast growth factor 5)
- galr2b (galanin receptor 2b)
- gcgrb (glucagon receptor b)
- gdnfa (glial cell derived neurotrophic factor a)
- hsp70.3 (heat shock cognate 70-kd protein, tandem duplicate 3)
- hsp90aa1.2 (heat shock protein 90 alpha family class A member 1, tandem duplicate 2)
- ifng1r (interferon gamma related)
- kcnip3b (potassium voltage-gated channel interacting protein 3b)
- ldb2a (LIM domain binding 2a)
- lef1 (lymphoid enhancer binding factor 1)
- lmx1bb (LIM homeobox transcription factor 1, beta b)
- lurap1 (leucine rich adaptor protein 1)
- mef2cb (myocyte enhancer factor 2cb)
- mtf1 (metal-regulatory transcription factor 1)
- myog (myogenin)
- ndr2 (nodal-related 2)
- nphs1 (NPHS1 adhesion molecule, nephrin)
- nr5a1a (nuclear receptor subfamily 5, group A, member 1a)
- opn4xb (opsin 4xb)
- pcdh15a (protocadherin-related 15a)
- pth4 (parathyroid hormone 4)
- rab6a (RAB6A, member RAS oncogene family)
- rxfp1 (relaxin family peptide receptor 1)
- scube1 (signal peptide, CUB domain, EGF-like 1)
- sim1a (SIM bHLH transcription factor 1a)
- smad7 (SMAD family member 7)
- spred2b (sprouty related EVH1 domain containing 2b)
- tafazzin (tafazzin, phospholipid-lysophospholipid transacylase)
- tbx15 (T-box transcription factor 15)
- tgfb1a (transforming growth factor, beta 1a)
- tll1 (tolloid-like 1)
- tnni1a (troponin I type 1a (skeletal, slow))
- zbtb33 (zinc finger and BTB domain containing 33)
- zdhhc16a (zDHHC palmitoyltransferase 16a)
